# outflow tract morphogenesis (GO:0003151)

Organism: Rattus norvegicus
Source: miEAA, GO Annotations indirect mature

microRNAs (13):
- rno-miR-150-5p
- rno-miR-200a-3p
- rno-miR-203a-3p
- rno-miR-206-3p
- rno-miR-29a-3p
- rno-miR-29b-3p
- rno-miR-31a-5p
- rno-miR-34a-3p
- rno-miR-34a-5p
- rno-miR-433-3p
- rno-miR-494-3p
- rno-miR-99a-5p
- rno-miR-9a-5p
